microRNA set: UCUUGUG
Species: Arabidopsis thaliana
Database: miEAA, miRBase Seed family mature

microRNAs (1):
- ath-miR5016
